Organism: Homo sapiens
Source: DisGeNET, all sources
Class: Disease or Syndrome

Score 0.3 or more (1):
- XYLT2 (xylosyltransferase 2)

Score below 0.1, mostly text-mined (23):
- VEGFA (vascular endothelial growth factor A)
- GSTM1 (glutathione S-transferase mu 1)
- NSD1 (nuclear receptor binding SET domain protein 1)
- SERPINC1 (serpin family C member 1)
- CD34 (CD34 molecule)
- CDH5 (cadherin 5)
- DRD2 (dopamine receptor D2)
- EGF (epidermal growth factor)
- FBL (fibrillarin rRNA 2'-O-methyltransferase)
- FUS (FUS DNA/RNA binding protein)
- GLUL (glutamate-ammonia ligase)
- GSTA1 (glutathione S-transferase alpha 1)
- GSTM2 (glutathione S-transferase mu 2)
- GSTT1 (glutathione S-transferase theta 1)
- MMP9 (matrix metallopeptidase 9)
- SERPINE1 (serpin family E member 1)
- PLG (plasminogen)
- THBD (thrombomodulin)
- HPSE (heparanase)
- CABIN1 (calcineurin binding protein 1)
- ASPG (asparaginase)
- MIR21 (microRNA 21)
- MIR511 (microRNA 511)

Disease: Spondylo-ocular syndrome
UMLS: C4225412
